Organism: Mus musculus
Source: miEAA, miRTarBase mature

microRNAs (6):
mmu-miR-466f-3p, mmu-miR-466q, mmu-miR-329-3p, mmu-miR-467f, mmu-miR-362-3p, mmu-miR-669c-3p

microRNA set: Plekhg3
